Set: Rho protein signal transduction (GO:0007266)
Species: Danio rerio
Database: FishEnrichr library GO Biological Process 2018
Set type: genes annotated to a Gene Ontology biological process

Genes (51):
- rhov (ras homolog family member V)
- si:dkey-6b12
- rhoq (ras homolog family member Q)
- rhoca (ras homolog family member Ca)
- LOC100537765 (ras-related C3 botulinum toxin substrate 1-like)
- rhoaa (ras homolog gene family, member Aa)
- eps8l1b (EPS8 signaling adaptor L1b)
- cdc42 (cell division cycle 42)
- si:dkey-263f15
- cdc42ep1a (CDC42 effector protein 1a)
- cdc42ep3 (CDC42 effector protein 3)
- gna12a (G protein subunit alpha 12a)
- arhgdig (Rho GDP dissociation inhibitor gamma)
- rhot1a (ras homolog family member T1a)
- zgc:154093 (zgc:154093)
- rhot1b (ras homolog family member T1)
- phactr4a (phosphatase and actin regulator 4a)
- shtn1 (shootin 1)
- rhobtb2a (Rho related BTB domain containing 2a)
- rhoj (ras homolog family member J)
- rhoab (ras homolog gene family, member Ab)
- cdc42l2 (cell division cycle 42 like 2)
- rnd2 (Rho family GTPase 2)
- rhogb (ras homolog family member Gb)
- rhoga (ras homolog family member Ga)
- rhof (ras homolog family member F)
- rac2 (Rac family small GTPase 2)
- rac3a (Rac family small GTPase 3a)
- cdc42ep5 (CDC42 effector protein 5)
- rhoua (ras homolog family member Ua)
- rhoh (ras homolog family member H)
- arhgdia (Rho GDP dissociation inhibitor alpha)
- cdc42ep1b (CDC42 effector protein 1b)
- pak4 (p21 protein (Cdc42/Rac)-activated kinase 4)
- eps8a (EGFR pathway substrate 8, signaling adaptor a)
- rhobtb1 (Rho related BTB domain containing 1)
- rac3b (Rac family small GTPase 3b)
- rhocb (ras homolog family member Cb)
- rhoub (ras homolog family member Ub)
- rhogd (ras homolog gene family, member Gd)
- si:ch211-133l11
- pak1 (p21 protein (Cdc42/Rac)-activated kinase 1)
- cdc42ep2 (CDC42 effector protein 2)
- rnd1b (Rho family GTPase 1b)
- rhoac (ras homolog gene family, member Ac)
- rnd3b (Rho family GTPase 3b)
- rhobtb2b (Rho related BTB domain containing 2b)
- rnd3a (Rho family GTPase 3a)
- phactr4b (phosphatase and actin regulator 4b)
- si:ch211-171h4
- rhogc (ras homolog gene family, member Gc)
